receptor catabolic process
Canis lupus familiaris, Gene Ontology annotations

The chemical reactions and pathways resulting in the breakdown of a receptor molecule, a macromolecule that undergoes combination with a hormone, neurotransmitter, drug or intracellular messenger to initiate a change in cell function.

Identifier: GO:0032801
Synonyms: receptor breakdown; receptor catabolism; receptor degradation
Parent terms: is a macromolecule catabolic process; is a receptor metabolic process
Child terms with annotated genes: Wnt receptor catabolic process (2)
Aspect: biological process
Evidence codes: IBA biological aspect of ancestor; IEA electronic annotation; ISS sequence or structural similarity

Genes annotated directly (3):
- NEDD4 (NEDD4 E3 ubiquitin protein ligase): involved in, IBA; IEA
- NEDD4L (NEDD4 like E3 ubiquitin protein ligase): involved in, IBA; IEA
- TGFB1 (transforming growth factor beta 1): involved in, IEA; ISS

Genes annotated directly: involved in, IEA (5):
- PIK3R4 (phosphoinositide-3-kinase regulatory subunit 4)
- MVB12A (multivesicular body subunit 12A)
- SMURF1 (SMAD specific E3 ubiquitin protein ligase 1)
- UVRAG (UV radiation resistance associated)
- LGMN (legumain)

Further genes annotated to more specific terms (2):
ZNRF3 RNF43
